Relations of Homo sapiens PRDM16 in curated interaction databases, through Pathway Commons

PRDM16 interacts with ABCF2 (BioGRID) [PMID 30462309]; ACOT8 (BioGRID) [PMID 32296183]; ACTR1A (BioGRID) [PMID 30462309]; ACTR2 (BioGRID) [PMID 30462309]; ACTR3 (BioGRID) [PMID 30462309]; AKAP8 (BioGRID) [PMID 30462309]; AP1M1 (BioGRID) [PMID 30462309]; AP2M1 (BioGRID) [PMID 30462309]; ARHGEF2 (BioGRID) [PMID 30462309]; ARRB1 (BioGRID) [PMID 32296183]; ARRB2 (BioGRID) [PMID 30462309]; ATAD3A (BioGRID) [PMID 30462309]; ATAD3B (BioGRID) [PMID 30462309]; ATP1A1 (BioGRID) [PMID 30462309]; ATP2A2 (BioGRID) [PMID 30462309]; ATP5MF (BioGRID) [PMID 30462309]; ATP5PB (BioGRID) [PMID 30462309]; ATP5PD (BioGRID) [PMID 30462309]; ATP5PF (BioGRID) [PMID 30462309]; ATP5PO (BioGRID) [PMID 30462309]; BAZ1B (BioGRID) [PMID 30462309]; BTBD17 (BioGRID) [PMID 33961781]; CAPN1 (BioGRID) [PMID 30462309]; CBX3 (BioGRID) [PMID 30462309]; CCDC13 (BioGRID) [PMID 32296183].
PRDM16 interacts with CDC5L (BioGRID) [PMID 30462309]; CFAP206 (BioGRID) [PMID 32296183]; CHD4 (BioGRID) [PMID 30462309]; CLTC (BioGRID) [PMID 30462309]; COPA (BioGRID) [PMID 30462309]; COPB1 (BioGRID) [PMID 30462309]; COPE (BioGRID) [PMID 30462309]; COX5A (BioGRID) [PMID 30462309]; CSNK2A1 (BioGRID) [PMID 30462309]; CSNK2A2 (BioGRID) [PMID 30462309]; CSNK2B (BioGRID) [PMID 30462309]; CTBP1 (IntAct/BioGRID) [PMID 30462309, 31041561, 33961781, 35016035]; CTBP2 (BioGRID) [PMID 30462309, 33961781]; CUL3 (BioGRID) [PMID 35563538]; CYC1 (BioGRID) [PMID 30462309]; CYFIP1 (BioGRID) [PMID 30462309]; DDX47 (BioGRID) [PMID 30462309]; DDX49 (BioGRID) [PMID 30462309]; DDX6 (BioGRID) [PMID 32296183]; DLGAP4 (BioGRID) [PMID 33961781]; DMBT1 (IntAct/BioGRID) [PMID 24981860]; DNAJA3 (BioGRID) [PMID 30462309]; DNAJB6 (BioGRID) [PMID 30462309]; EIF3C (BioGRID) [PMID 30462309]; EIF3D (BioGRID) [PMID 30462309].
PRDM16 interacts with EIF3E (BioGRID) [PMID 30462309]; EIF3L (BioGRID) [PMID 30462309]; ELK3 (IntAct/BioGRID) [PMID 35140242]; FAM120A (BioGRID) [PMID 30462309]; FHIP1B (IntAct) [PMID 34882091]; FXR1 (BioGRID) [PMID 30462309]; FXR2 (BioGRID) [PMID 30462309]; GAPDHS (IntAct/BioGRID) [PMID 24981860]; GATAD2A (BioGRID) [PMID 30462309]; GATAD2B (BioGRID) [PMID 30462309]; GLMN (BioGRID) [PMID 32296183]; GNL3 (BioGRID) [PMID 30462309]; H2BC11 (BioGRID) [PMID 30462309]; H3-4 (IntAct/BioGRID) [PMID 30021884]; H3C1 (BioGRID) [PMID 30462309]; H3C10 (BioGRID) [PMID 30462309]; H3C11 (BioGRID) [PMID 30462309]; H3C12 (BioGRID) [PMID 30462309]; H3C13 (BioGRID) [PMID 30462309]; H3C14 (BioGRID) [PMID 30462309]; H3C15 (BioGRID) [PMID 30462309]; H3C2 (BioGRID) [PMID 30462309]; H3C3 (BioGRID) [PMID 30462309]; H3C4 (BioGRID) [PMID 30462309]; H3C6 (BioGRID) [PMID 30462309].
PRDM16 interacts with H3C7 (BioGRID) [PMID 30462309]; H3C8 (BioGRID) [PMID 30462309]; HADHA (BioGRID) [PMID 30462309]; HDAC1 (BioGRID) [PMID 30462309]; HDAC2 (BioGRID) [PMID 30462309]; HMGA1 (BioGRID) [PMID 30462309]; HOXB2 (IntAct) [PMID 35016035]; HP1BP3 (BioGRID) [PMID 30462309]; HSPA5 (BioGRID) [PMID 30462309]; HSPA6 (BioGRID) [PMID 30462309]; IMMT (BioGRID) [PMID 30462309]; IQGAP1 (BioGRID) [PMID 30462309]; IQGAP3 (BioGRID) [PMID 30462309]; KHDRBS1 (BioGRID) [PMID 30462309]; KLF12 (IntAct/BioGRID) [PMID 35140242]; KLF3 (IntAct/BioGRID) [PMID 35140242]; KPNA2 (BioGRID) [PMID 30462309]; LENG8 (BioGRID) [PMID 32296183]; LONRF1 (BioGRID) [PMID 32296183]; LTV1 (BioGRID) [PMID 30462309]; MACROH2A1 (BioGRID) [PMID 30462309]; MAGED2 (BioGRID) [PMID 30462309]; MAP1B (BioGRID) [PMID 30462309]; MBD3 (BioGRID) [PMID 30462309]; MCM6 (BioGRID) [PMID 30462309].
PRDM16 interacts with MCM7 (BioGRID) [PMID 30462309]; MID2 (BioGRID) [PMID 32296183]; MIPOL1 (BioGRID) [PMID 32296183]; MTA1 (BioGRID) [PMID 30462309]; MTA2 (BioGRID) [PMID 30462309]; MTREX (BioGRID) [PMID 30462309]; MYO1B (BioGRID) [PMID 30462309]; MYO1C (BioGRID) [PMID 30462309]; NAP1L1 (BioGRID) [PMID 30462309]; NAT10 (BioGRID) [PMID 30462309]; NCAPH (BioGRID) [PMID 30462309]; NDUFA4 (BioGRID) [PMID 30462309]; NDUFA9 (BioGRID) [PMID 30462309]; NDUFS3 (BioGRID) [PMID 30462309]; NEK6 (BioGRID) [PMID 32296183]; NOP56 (BioGRID) [PMID 30462309]; NOP58 (BioGRID) [PMID 30462309]; NUP93 (BioGRID) [PMID 30462309]; P4HA1 (BioGRID) [PMID 30462309]; PARP1 (BioGRID) [PMID 30462309]; PATJ (HPRD) [PMID 16637659]; PDHB (BioGRID) [PMID 30462309]; PFKL (BioGRID) [PMID 30462309]; PFKP (BioGRID) [PMID 30462309]; PHIP (BioGRID) [PMID 31753913].
PRDM16 interacts with PLK4 (BioGRID) [PMID 32296183]; PLRG1 (BioGRID) [PMID 30462309]; POLR3C (BioGRID) [PMID 32296183]; PPP1CB (BioGRID) [PMID 30462309]; PPP2CA (BioGRID) [PMID 30462309]; PRSS3 (IntAct/BioGRID) [PMID 24981860]; PSIP1 (BioGRID) [PMID 30462309]; PSMC2 (BioGRID) [PMID 30462309]; PSMD3 (BioGRID) [PMID 30462309]; RBBP4 (IntAct/BioGRID) [PMID 30462309]; RBBP7 (BioGRID) [PMID 30462309]; RBM14 (BioGRID) [PMID 30462309]; RBM39 (BioGRID) [PMID 30462309]; RCN2 (BioGRID) [PMID 30462309]; RCOR1 (BioGRID) [PMID 33961781]; RCOR2 (BioGRID) [PMID 33961781]; RFC1 (BioGRID) [PMID 30462309]; RIGI (BioGRID) [PMID 32513696]; RIOK2 (BioGRID) [PMID 32296183]; RPA1 (BioGRID) [PMID 30462309]; RPL5 (BioGRID) [PMID 30462309]; RPN1 (BioGRID) [PMID 30462309]; RPS26 (IntAct/BioGRID) [PMID 24981860]; RPS27A (BioGRID) [PMID 30462309]; RPS7 (BioGRID) [PMID 30462309].
PRDM16 interacts with RTRAF (BioGRID) [PMID 30462309]; RUNX1T1 (BioGRID) [PMID 32296183]; S100A14 (IntAct/BioGRID) [PMID 24981860]; SAFB2 (BioGRID) [PMID 30462309]; SAMHD1 (BioGRID) [PMID 30462309]; SENP3 (BioGRID) [PMID 30462309]; SKI (BioGRID) [PMID 19049980]; SLC25A11 (BioGRID) [PMID 30462309]; SLC25A13 (BioGRID) [PMID 30462309]; SLC3A2 (BioGRID) [PMID 30462309]; SMAD2 (BioGRID) [PMID 19049980]; SMAD3 (BioGRID) [PMID 19049980]; SMARCA5 (BioGRID) [PMID 30462309]; SNRPD1 (BioGRID) [PMID 30462309]; SON (BioGRID) [PMID 30462309]; SOX6 (IntAct/BioGRID) [PMID 35140242]; SOX7 (IntAct) [PMID 35016035]; SPDEF (IntAct/BioGRID) [PMID 26186194, 28514442, 33961781]; SSRP1 (BioGRID) [PMID 30462309]; SUPT16H (BioGRID) [PMID 30462309]; TBL3 (BioGRID) [PMID 30462309]; TCHP (BioGRID) [PMID 32296183]; TECR (BioGRID) [PMID 30462309]; TEX10 (BioGRID) [PMID 32296183]; TFAP4 (BioGRID) [PMID 19505873].
PRDM16 interacts with THOC2 (BioGRID) [PMID 30462309]; TIMM50 (BioGRID) [PMID 30462309]; TMEM165 (BioGRID) [PMID 30462309]; TOP1 (BioGRID) [PMID 30462309]; TOP3B (BioGRID) [PMID 35748872]; TPX2 (BioGRID) [PMID 30462309]; TRIO (BioGRID) [PMID 30462309]; TSG101 (BioGRID) [PMID 32296183]; TUBA1C (IntAct/BioGRID) [PMID 24981860]; TUBA4A (BioGRID) [PMID 30462309]; TUBB6 (BioGRID) [PMID 30462309]; TUFM (BioGRID) [PMID 30462309]; TXLNA (BioGRID) [PMID 32296183]; UHRF1 (BioGRID) [PMID 30462309]; USP7 (BioGRID) [PMID 36243803]; WDR11 (BioGRID) [PMID 30462309]; WDR26 (BioGRID) [PMID 30462309]; XPA (BioGRID) [PMID 32296183]; XRCC5 (BioGRID) [PMID 30462309]; ZNF512 (BioGRID) [PMID 30462309]; ZNF516 (BioGRID) [PMID 33961781].